# TG(20:2n6/16:1(9Z)/20:4(8Z,11Z,14Z,17Z))

Organism: Homo sapiens
Source: Harmonizome dataset HMDB Metabolites of Enzymes
Set type: metabolite
Association: protein-metabolite associations by manual literature curation
Measurement: association by literature curation

Genes (34):
APOA4, APOB, APOA1, LIPA, CD36, DGAT2, PLB1, MOGAT3, CEL, MGLL, PNLIPRP1, CPT1B, CPT1A, MTTP, LIPF, LIPE, APOA5, PNLIPRP2, APOE, LIPG, MOGAT1, APOC3, LPL, CES1, CETP,
MOGAT2, P4HB, PNPLA3, CPT2, LIPC, PNPLA4, DGAT1, PNLIP, SLC27A1

Link: http://www.hmdb.ca/metabolites/HMDB53376
